neurotransmitter loading into synaptic vesicle
Caenorhabditis elegans, Gene Ontology annotations

The active transport of neurotransmitters into a synaptic vesicle. This import is fuelled by an electrochemical gradient across the vesicle membrane, established by the action of proton pumps.

Identifier: GO:0098700
Synonyms: neurotransmitter import into synaptic vesicle; neurotransmitter uptake into synaptic vesicle; synaptic vesicle neurotransmitter loading
Parent terms: is a neurotransmitter transport; is a establishment of localization in cell; part of synaptic vesicle cycle
Child terms with annotated genes: aminergic neurotransmitter loading into synaptic vesicle (1)
Aspect: biological process
Evidence codes: IBA biological aspect of ancestor

Genes annotated directly: involved in, IBA (4):
vglu-2, unc-47, vglu-3, eat-4

Further genes annotated to more specific terms (1):
- cat-1 (Major facilitator superfamily (MFS) profile domain-containing protein)
